Kinase: SNRK (SNF related kinase)
Species: Homo sapiens
Database: KEA3, mentha library
Content: binding partners from mentha

Interacting proteins (7):
ABHD5 ADAMTS12 GDF5 PRKAA1 STK11 STK16 XPO1
